# acetyl-CoA biosynthetic process

Organism: Saccharomyces cerevisiae S288C
Source: Gene Ontology annotations
Aspect: biological process
Evidence codes: IBA biological aspect of ancestor; IDA direct assay; IEA electronic annotation; IMP mutant phenotype; RCA reviewed computational analysis

The chemical reactions and pathways resulting in the formation of acetyl-CoA, a derivative of coenzyme A in which the sulfhydryl group is acetylated.

Genes annotated directly (3):
- ACS1 (acetate--CoA ligase 1): involved in, IDA PMID:8910545; IEA; IBA; RCA
- ACC1 (acetyl-CoA carboxylase ACC1): involved in, IMP PMID:15341732
- ACS2 (acetate--CoA ligase ACS2): involved in, IDA PMID:8910545; IEA; IBA; RCA

Further genes annotated to more specific terms (5):
- LAT1 (dihydrolipoyllysine-residue acetyltransferase)
- LPD1 (dihydrolipoyl dehydrogenase)
- PDA1 (pyruvate dehydrogenase (acetyl-transferring) subunit E1 alpha)
- PDB1 (pyruvate dehydrogenase (acetyl-transferring) subunit E1 beta)
- PDX1 (Pdx1p)

Identifier: GO:0006085
Synonyms: acetyl-CoA anabolism; acetyl-CoA biosynthesis; acetyl-CoA formation; acetyl-CoA synthesis
Parent terms: is a acetyl-CoA metabolic process; is a acyl-CoA biosynthetic process
Child terms with annotated genes: pyruvate decarboxylation to acetyl-CoA (5)
